Relations of Homo sapiens CREBL2 in MSigDB transcription factor motif sets, through Pathway Commons

CREBL2 has its expression controlled by ETS2; ETV4; FOXC1; FOXF2; FOXO1; FOXO3; FOXO4; GATA1; GATA3; MAZ; MEIS1; MYOG; SP1; SRY; TCF3.